Organism: Homo sapiens
Source: miEAA, GO Annotations mature

microRNAs (1):
- hsa-miR-21-5p

microRNA set: positive regulation of T-helper 17 cell differentiation (GO:2000321)
